# TG(20:1(11Z)/20:4(8Z,11Z,14Z,17Z)/20:2n6)

Organism: Homo sapiens
Source: Harmonizome dataset HMDB Metabolites of Enzymes
Set type: metabolite
Association: protein-metabolite associations by manual literature curation
Measurement: association by literature curation

Genes (34):
- APOA1 (apolipoprotein A1)
- APOA4 (apolipoprotein A4)
- APOA5 (apolipoprotein A5)
- APOB (apolipoprotein B)
- APOC3 (apolipoprotein C3)
- APOE (apolipoprotein E)
- CD36 (CD36 molecule (CD36 blood group))
- CEL (carboxyl ester lipase)
- CES1 (carboxylesterase 1)
- CETP (cholesteryl ester transfer protein)
- CPT1A (carnitine palmitoyltransferase 1A)
- CPT1B (carnitine palmitoyltransferase 1B)
- CPT2 (carnitine palmitoyltransferase 2)
- DGAT1 (diacylglycerol O-acyltransferase 1)
- DGAT2 (diacylglycerol O-acyltransferase 2)
- LIPA (lipase A, lysosomal acid type)
- LIPC (lipase C, hepatic type)
- LIPE (lipase E, hormone sensitive type)
- LIPF (lipase F, gastric type)
- LIPG (lipase G, endothelial type)
- LPL (lipoprotein lipase)
- MGLL (monoglyceride lipase)
- MOGAT1 (monoacylglycerol O-acyltransferase 1)
- MOGAT2 (monoacylglycerol O-acyltransferase 2)
- MOGAT3 (monoacylglycerol O-acyltransferase 3)
- MTTP (microsomal triglyceride transfer protein)
- P4HB (prolyl 4-hydroxylase subunit beta)
- PLB1 (phospholipase B1)
- PNLIP (pancreatic lipase)
- PNLIPRP1 (pancreatic lipase related protein 1)
- PNLIPRP2 (pancreatic lipase related protein 2 (gene/pseudogene))
- PNPLA3 (patatin like domain 3, 1-acylglycerol-3-phosphate O-acyltransferase)
- PNPLA4 (patatin like domain 4, phospholipase and triacylglycerol lipase)
- SLC27A1 (solute carrier family 27 member 1)

Link: http://www.hmdb.ca/metabolites/HMDB50781
